# ACBD7

Organism: Homo sapiens
Source: Enrichr library BioPlex 2017
Set type: proteins that physically interact with the named protein or belong to its complex
Resource: http://bioplex.hms.harvard.edu/

Genes (11):
- SRC (SRC proto-oncogene, non-receptor tyrosine kinase)
- TBC1D24 (TBC1 domain family member 24)
- GNAZ (G protein subunit alpha z)
- OGDHL (oxoglutarate dehydrogenase L)
- PTPRG (protein tyrosine phosphatase receptor type G)
- YES1 (YES proto-oncogene 1, Src family tyrosine kinase)
- FYN (FYN proto-oncogene, Src family tyrosine kinase)
- PAG1 (phosphoprotein membrane anchor with glycosphingolipid microdomains 1)
- ACOX1 (acyl-CoA oxidase 1)
- SUGP1 (SURP and G-patch domain containing 1)
- HPCAL1 (hippocalcin like 1)
